Lymphoma_VanLoo09_135genes
Homo sapiens, GeneSigDB

Supplementary Table 1a. Gene expression signatures of NLPHL

Tissue: Lymphoma
Study organism: Human
Platform: affy_U133Plus2
Source paper: PMID 19797726, SuppTable1a1

Genes (132):
- ABCB4 (ATP binding cassette subfamily B member 4)
- ABLIM1 (actin binding LIM protein 1)
- AC068353.1
- AC097382.5
- ADD3 (adducin 3)
- AFF3 (ALF transcription elongation factor 3)
- AIRIM (AFG2 interacting ribosome maturation factor)
- ANP32B (acidic nuclear phosphoprotein 32 family member B)
- ATOSA (atos homolog A)
- ATP2A3 (ATPase sarcoplasmic/endoplasmic reticulum Ca2+ transporting 3)
- BACH2 (BACH transcriptional regulator 2)
- BANK1 (B cell scaffold protein with ankyrin repeats 1)
- BCL11A (BCL11 transcription factor A)
- BEND5 (BEN domain containing 5)
- CASP2 (caspase 2)
- CCDC57 (coiled-coil domain containing 57)
- CCR6 (C-C motif chemokine receptor 6)
- CD180 (CD180 molecule)
- CD19 (CD19 molecule)
- CD1C (CD1c molecule)
- CD22 (CD22 molecule)
- CD37 (CD37 molecule)
- CD52 (CD52 molecule)
- CD79A (CD79a molecule)
- CD79B (CD79b molecule)
- CHMP7 (charged multivesicular body protein 7)
- CIRBP (cold inducible RNA binding protein)
- CNOT7 (CCR4-NOT transcription complex subunit 7)
- CRLF3 (cytokine receptor like factor 3)
- CYFIP2 (cytoplasmic FMR1 interacting protein 2)
- DDX17 (DEAD-box helicase 17)
- DEF6 (DEF6 guanine nucleotide exchange factor)
- DGKA (diacylglycerol kinase alpha)
- EEF2 (eukaryotic translation elongation factor 2)
- EIF3L (eukaryotic translation initiation factor 3 subunit L)
- EIF4B (eukaryotic translation initiation factor 4B)
- EPB41 (erythrocyte membrane protein band 4.1)
- EPHX2 (epoxide hydrolase 2)
- ESYT2 (extended synaptotagmin 2)
- FAM117B (family with sequence similarity 117 member B)
- FAM30A (family with sequence similarity 30 member A)
- FBL (fibrillarin rRNA 2'-O-methyltransferase)
- FBXO21 (F-box protein 21)
- FBXO38 (F-box protein 38)
- FCER2 (Fc epsilon receptor II)
- FCRL1 (Fc receptor like 1)
- FCRLA (Fc receptor like A)
- FOXO1 (forkhead box O1)
- FOXP1 (forkhead box P1)
- GAPT (GRB2 binding adaptor protein, transmembrane)
- GNG7 (G protein subunit gamma 7)
- GPN1 (GPN-loop GTPase 1)
- GPR18 (G protein-coupled receptor 18)
- HNRNPA1 (heterogeneous nuclear ribonucleoprotein A1)
- HNRNPM (heterogeneous nuclear ribonucleoprotein M)
- HOOK1 (hook microtubule tethering protein 1)
- HP1BP3 (heterochromatin protein 1 binding protein 3)
- ICAM3 (intercellular adhesion molecule 3)
- IL16 (interleukin 16)
- JMJD1C (jumonji domain containing 1C)
- KLHL14 (kelch like family member 14)
- LUC7L2 (LUC7 like 2, pre-mRNA splicing factor)
- MALSU1 (mitochondrial assembly of ribosomal large subunit 1)
- MALT1 (MALT1 paracaspase)
- MAU2 (MAU2 sister chromatid cohesion factor)
- MBD4 (methyl-CpG binding domain 4, DNA glycosylase)
- MEF2C (myocyte enhancer factor 2C)
- MOB3B (MOB kinase activator 3B)
- MRTFB (myocardin related transcription factor B)
- MS4A1 (membrane spanning 4-domains A1)
- MTREX (Mtr4 exosome RNA helicase)
- MYCBP2 (MYC binding protein 2)
- NAP1L1 (nucleosome assembly protein 1 like 1)
- NIBAN3 (niban apoptosis regulator 3)
- OFD1 (OFD1 centriole and centriolar satellite protein)
- OXCT1 (3-oxoacid CoA-transferase 1)
- PABPN1 (poly(A) binding protein nuclear 1)
- PAX5 (paired box 5)
- PHACTR1 (phosphatase and actin regulator 1)
- PIK3C2B (phosphatidylinositol-4-phosphate 3-kinase catalytic subunit type 2 beta)
- PLAG1 (PLAG1 zinc finger)
- PLEKHF2 (pleckstrin homology and FYVE domain containing 2)
- PLPP5 (phospholipid phosphatase 5)
- PNISR (PNN interacting serine and arginine rich protein)
- PNN (pinin, desmosome associated protein)
- POLR3E (RNA polymerase III subunit E)
- PPP1CC (protein phosphatase 1 catalytic subunit gamma)
- PPP4R3A (protein phosphatase 4 regulatory subunit 3A)
- PRKCB (protein kinase C beta)
- PRKD2 (protein kinase D2)
- QRSL1 (glutaminyl-tRNA amidotransferase subunit QRSL1)
- RABEP2 (rabaptin, RAB GTPase binding effector protein 2)
- RABGAP1L (RAB GTPase activating protein 1 like)
- RACK1 (receptor for activated C kinase 1)
- RALGPS2 (Ral GEF with PH domain and SH3 binding motif 2)
- RASGRP2 (RAS guanyl releasing protein 2)
- RBBP4 (RB binding protein 4, chromatin remodeling factor)
- RBM38 (RNA binding motif protein 38)
- RBM6 (RNA binding motif protein 6)
- REV1 (REV1 DNA directed polymerase)
- RIPOR2 (RHO family interacting cell polarization regulator 2)
- RNF44 (ring finger protein 44)
- RP11-319G5.1
- RPL15 (ribosomal protein L15)
- RPL37 (ribosomal protein L37)
- RPL38 (ribosomal protein L38)
- RRS1 (regulator of ribosome synthesis 1)
- SCN3A (sodium voltage-gated channel alpha subunit 3)
- SEPTIN1 (septin 1)
- SF3B1 (splicing factor 3b subunit 1)
- SFPQ (splicing factor proline and glutamine rich)
- SH3YL1 (SH3 and SYLF domain containing 1)
- SLTM (SAFB like transcription modulator)
- SMARCE1 (SWI/SNF related BAF chromatin remodeling complex subunit E1)
- SNORD50B (small nucleolar RNA, C/D box 50B)
- SYTL1 (synaptotagmin like 1)
- TBC1D4 (TBC1 domain family member 4)
- TBL1X (transducin beta like 1 X-linked)
- TCL1A (TCL1 family AKT coactivator A)
- TIAM2 (TIAM Rac1 associated GEF 2)
- TMSB15A (thymosin beta 15A)
- UBE2D2 (ubiquitin conjugating enzyme E2 D2)
- UBE2G2 (ubiquitin conjugating enzyme E2 G2)
- UBTF (upstream binding transcription factor)
- VPREB3 (V-set pre-B cell surrogate light chain 3)
- VPS51 (VPS51 subunit of GARP complex)
- YTHDC1 (YTH N6-methyladenosine RNA binding protein C1)
- ZBTB18 (zinc finger and BTB domain containing 18)
- ZCCHC7 (zinc finger CCHC-type containing 7)
- ZNF395 (zinc finger protein 395)
- ZNF573 (zinc finger protein 573)
- ZNF770 (zinc finger protein 770)
